Organism: Homo sapiens
Source: Harmonizome dataset DrugBank Drug Targets
Set type: drug
Association: protein-drug associations by manual literature curation
Measurement: association by literature curation

Genes (25):
- GABRB2 (gamma-aminobutyric acid type A receptor subunit beta2)
- GABRQ (gamma-aminobutyric acid type A receptor subunit theta)
- GABRA5 (gamma-aminobutyric acid type A receptor subunit alpha5)
- CYP2C9 (cytochrome P450 family 2 subfamily C member 9)
- GABRR3 (gamma-aminobutyric acid type A receptor subunit rho3)
- GABRP (gamma-aminobutyric acid type A receptor subunit pi)
- CYP2C8 (cytochrome P450 family 2 subfamily C member 8)
- CYP2B6 (cytochrome P450 family 2 subfamily B member 6)
- GABRG3 (gamma-aminobutyric acid type A receptor subunit gamma3)
- GABRA1 (gamma-aminobutyric acid type A receptor subunit alpha1)
- GABRB3 (gamma-aminobutyric acid type A receptor subunit beta3)
- GABRA3 (gamma-aminobutyric acid type A receptor subunit alpha3)
- GABRR2 (gamma-aminobutyric acid type A receptor subunit rho2)
- GABRA2 (gamma-aminobutyric acid type A receptor subunit alpha2)
- GABRA6 (gamma-aminobutyric acid type A receptor subunit alpha6)
- CYP2C19 (cytochrome P450 family 2 subfamily C member 19)
- GABRB1 (gamma-aminobutyric acid type A receptor subunit beta1)
- GABRD (gamma-aminobutyric acid type A receptor subunit delta)
- GABRR1 (gamma-aminobutyric acid type A receptor subunit rho1)
- GABRG1 (gamma-aminobutyric acid type A receptor subunit gamma1)
- GABRE (gamma-aminobutyric acid type A receptor subunit epsilon)
- CYP3A4 (cytochrome P450 family 3 subfamily A member 4)
- GABRG2 (gamma-aminobutyric acid type A receptor subunit gamma2)
- GABRA4 (gamma-aminobutyric acid type A receptor subunit alpha4)
- TSPO (translocator protein)

Gene list: Temazepam
Link: http://www.drugbank.ca/drugs/DB00231
